# toxic metabolite repair

Organism: Escherichia coli K-12
Source: Gene Ontology annotations
Aspect: biological process
Evidence codes: IMP mutant phenotype

A cellular process that, through single- or multi-step enzymatic reactions, repairs toxic endogenous compounds, formed as by-products of primary metabolism, by converting them into useful metabolites.

Genes annotated directly (1):
- mtn (5'-methylthioadenosine/S-adenosylhomocysteine nucleosidase): involved in, IMP PMID:15911379

Identifier: GO:0110052
Parent terms: is a metabolite repair; is a cellular detoxification
